intracellularly cyclic nucleotide-activated monoatomic cation channel activity
Arabidopsis thaliana, Gene Ontology annotations

Enables the transmembrane transfer of a monoatomic cation by a channel that opens when intracellular cyclic nucleotide has been bound by the channel complex or one of its constituent parts.

Identifier: GO:0005221
Synonyms: intracellular cyclic nucleotide activated monoatomic cation channel activity; intracellular cyclic nucleotide-activated monoatomic cation channel activity
Parent terms: is a intracellularly ligand-gated monoatomic ion channel activity; is a cyclic nucleotide-activated monoatomic ion channel activity; is a ligand-gated monoatomic cation channel activity
Child terms with annotated genes: intracellularly cAMP-activated cation channel activity (1); intracellularly cGMP-activated cation channel activity (2)
Aspect: molecular function
Evidence codes: IMP mutant phenotype

Genes annotated directly (1):
- DND1 (Cyclic nucleotide-regulated ion channel family protein): enables, IMP PMID:10900264

Further genes annotated to more specific terms (2):
CNGC5 CNGC6
